Set: P-body assembly
Species: Homo sapiens
Database: Harmonizome dataset GO Biological Process Annotations 2025
Link: http://amigo.geneontology.org/amigo/term/GO:0033962
Set type: biological process
Association: gene-biological process associations from curated gene annotations
Measurement: association by literature curation

Genes (14):
LSM14A LSM4 TNRC6A EIF4ENIF1 PATL2 RC3H1 DDX6 PATL1 ATXN2 DYNC1H1 LSM3 LIMD1 AGO2 EDC3
